Organism: Mus musculus
Source: miEAA, miRTarBase mature

microRNAs (11):
mmu-miR-15a-5p, mmu-miR-17-5p, mmu-miR-26a-5p, mmu-miR-181a-5p, mmu-miR-297a-5p, mmu-miR-9-5p, mmu-miR-340-5p, mmu-miR-451a, mmu-miR-190a-5p, mmu-miR-7b-5p, mmu-miR-425-5p

microRNA set: Megf9
